Organism: Saccharomyces cerevisiae S288C
Source: Saccharomyces Genome Database phenotype annotations

Genes whose perturbation gives this phenotype (232):
- MFT1: null, systematic mutation set PMID:26267134
- PMR1: null, systematic mutation set PMID:26267134
- GVP36 (Gvp36p): null, systematic mutation set PMID:26267134
- THP1: null, systematic mutation set PMID:26267134
- HUR1: null, systematic mutation set PMID:26267134
- MDM31: null, systematic mutation set PMID:26267134
- BUL1 (ubiquitin-ubiquitin ligase BUL1): null, systematic mutation set PMID:26267134
- VRP1 (Vrp1p): null, systematic mutation set PMID:26267134
- EST3 (telomerase subunit EST3): null, systematic mutation set PMID:26267134
- TOS2: null, heterozygous diploid, systematic mutation set PMID:14718172
- GEP7: null, heterozygous diploid, systematic mutation set PMID:14718172
- MRE11: null, systematic mutation set PMID:26267134
- STE23: null, heterozygous diploid, systematic mutation set PMID:14718172
- TRF5: null, heterozygous diploid, systematic mutation set PMID:14718172
- MET2: null, systematic mutation set PMID:26267134
- VPS52: null, systematic mutation set PMID:26267134
- PET54: null, systematic mutation set PMID:26267134
- IST1: null, systematic mutation set PMID:26267134
- NOC2: null, heterozygous diploid, systematic mutation set PMID:14718172
- RPL36B: null, systematic mutation set PMID:26267134
- LIH1: null, systematic mutation set PMID:26267134
- TAN1: null, homozygous diploid, systematic mutation set PMID:24360837; null, systematic mutation set PMID:26267134
- BFR1: null, systematic mutation set PMID:26267134
- YMR135W-A: null, systematic mutation set PMID:26267134
- SED1: null, systematic mutation set PMID:26267134
- RAD55: null, systematic mutation set PMID:26267134
- PAA1: null, systematic mutation set PMID:26267134
- YPR142C: null, heterozygous diploid, systematic mutation set PMID:24360837
- NOT5: null, systematic mutation set PMID:26267134
- YHL005C: null, systematic mutation set PMID:26267134
- ECM18: null, systematic mutation set PMID:26267134
- RSA1: null, systematic mutation set PMID:26267134
- RPL2B: null, systematic mutation set PMID:26267134
- RRP6: null, heterozygous diploid, systematic mutation set PMID:14718172
- LSM6: null, systematic mutation set PMID:26267134
- RRT5 (Rrt5p): null, heterozygous diploid, systematic mutation set PMID:14718172
- YGR266W: null, heterozygous diploid, systematic mutation set PMID:14718172
- REI1: null, systematic mutation set PMID:26267134
- RRP46: null, heterozygous diploid, systematic mutation set PMID:14718172
- ROM1: null, systematic mutation set PMID:26267134
- POT1 (acetyl-CoA C-acyltransferase): null, systematic mutation set PMID:26267134
- SMI1: null, systematic mutation set PMID:26267134
- RIM13: null, systematic mutation set PMID:26267134
- ARG1: null, systematic mutation set PMID:26267134
- YPL205C: null, systematic mutation set PMID:26267134
- YJL182C: null, systematic mutation set PMID:26267134
- BST1: null, systematic mutation set PMID:26267134
- EMP24: null, systematic mutation set PMID:26267134
- GAS1: null, systematic mutation set PMID:26267134
- TLD1: null, classical genetics PMID:34482605
- CNE1: null, systematic mutation set PMID:26267134
- YKU70: null, systematic mutation set PMID:26267134
- LLP1: null, systematic mutation set PMID:26267134
- HTL1: null, systematic mutation set PMID:26267134
- YPT6: null, systematic mutation set PMID:26267134
- MGA2: null, systematic mutation set PMID:26267134
- STP3: null, heterozygous diploid, systematic mutation set PMID:14718172
- CYC3: null, systematic mutation set PMID:26267134
- TMA23: null, systematic mutation set PMID:26267134
- CWP2 (Cwp2p): null, systematic mutation set PMID:26267134
- PUF6: null, systematic mutation set PMID:26267134
- PIH1: null, systematic mutation set PMID:26267134
- RML2: null, systematic mutation set PMID:26267134
- JJJ3: null, systematic mutation set PMID:26267134
- APT1: null, systematic mutation set PMID:26267134
- SEH1: null, systematic mutation set PMID:26267134
- RAD23 (Rad23p): null, heterozygous diploid, systematic mutation set PMID:14718172
- ARG3: null, systematic mutation set PMID:26267134
- SNF6: null, systematic mutation set PMID:26267134
- NUP84: null, systematic mutation set PMID:26267134
- YPL044C: null, heterozygous diploid, systematic mutation set PMID:14718172; null, heterozygous diploid, systematic mutation set PMID:24360837
- STB5: null, homozygous diploid, systematic mutation set PMID:24360837
- PCL9: overexpression, classical genetics, increased sensitivity to genotoxic stress induced by treatment with 5-fluorocytosine in a strain ind PMID:42263676
- PFK1: null, systematic mutation set PMID:26267134
- MAL13: null, heterozygous diploid, systematic mutation set PMID:14718172
- COS1: null, systematic mutation set PMID:26267134
- HGH1: null, systematic mutation set PMID:26267134
- TRM10: null, homozygous diploid, systematic mutation set PMID:24360837; null, systematic mutation set PMID:26267134
- XRS2: null, systematic mutation set PMID:26267134
- ATP2: null, systematic mutation set PMID:26267134
- ALP1: null, systematic mutation set PMID:26267134
- RCN2: null, systematic mutation set PMID:26267134
- RGD3: null, systematic mutation set PMID:26267134
- RCF1: null, systematic mutation set PMID:26267134
- BUB1: null, systematic mutation set PMID:26267134
- CPS1: null, systematic mutation set PMID:26267134
- NOP4: null, heterozygous diploid, systematic mutation set PMID:14718172; null, heterozygous diploid, systematic mutation set PMID:24360837
- PAC10: null, systematic mutation set PMID:26267134
- BNI1: null, systematic mutation set PMID:26267134
- LIA1: null, systematic mutation set PMID:26267134
- SQS1: null, heterozygous diploid, systematic mutation set PMID:14718172
- MAP2: null, systematic mutation set PMID:26267134
- ZDS1: null, systematic mutation set PMID:26267134
- NEM1: null, systematic mutation set PMID:26267134
- RPA49: null, systematic mutation set PMID:26267134
- FIG4: null, systematic mutation set PMID:26267134
- DPH1: null, systematic mutation set PMID:26267134
- FRT2 (Frt2p): null, systematic mutation set PMID:26267134
- PBR1: null, heterozygous diploid, systematic mutation set PMID:14718172
- VID28: null, systematic mutation set PMID:26267134
- TYE7: null, systematic mutation set PMID:26267134
- MVB12: null, systematic mutation set PMID:26267134
- RIM15: null, systematic mutation set PMID:26267134
- IKI1: null, systematic mutation set PMID:26267134
- THI6: null, heterozygous diploid, systematic mutation set PMID:14718172
- TLG2: null, systematic mutation set PMID:26267134
- RRT2: null, heterozygous diploid, systematic mutation set PMID:14718172
- YMR194C-A: null, systematic mutation set PMID:26267134
- CAP2: null, systematic mutation set PMID:26267134
- RPA14: null, systematic mutation set PMID:26267134
- YOX1: null, systematic mutation set PMID:26267134
- PET123: null, heterozygous diploid, systematic mutation set PMID:14718172
- MAS2: null, heterozygous diploid, systematic mutation set PMID:14718172; null, heterozygous diploid, systematic mutation set PMID:24360837
- CAF40: null, systematic mutation set PMID:26267134
- CBP1 (Cbp1p): null, systematic mutation set PMID:26267134
- VID30: null, systematic mutation set PMID:26267134
- VMA22: null, systematic mutation set PMID:26267134
- DGA1: null, systematic mutation set PMID:26267134
- SDC1: null, systematic mutation set PMID:26267134
- PHO80: null, systematic mutation set PMID:26267134
- RPL26B: null, systematic mutation set PMID:26267134
- MYO2: null, heterozygous diploid, systematic mutation set PMID:14718172
- GNT1: null, systematic mutation set PMID:26267134
- IBD2: null, heterozygous diploid, systematic mutation set PMID:14718172
- VHS2: null, systematic mutation set PMID:26267134
- YNL319W: null, systematic mutation set PMID:26267134
- NAT4: null, systematic mutation set PMID:26267134
- RMD8: null, homozygous diploid, systematic mutation set PMID:24360837; null, systematic mutation set PMID:26267134
- FET3 (ferroxidase FET3): null, systematic mutation set PMID:26267134
- TPS3: null, systematic mutation set PMID:26267134
- SOD1: null, systematic mutation set PMID:26267134
- CHO2: null, systematic mutation set PMID:26267134
- MFA1: null, systematic mutation set PMID:26267134
- SAC3: null, heterozygous diploid, systematic mutation set PMID:14718172
- ARG7: null, systematic mutation set PMID:26267134
- NCS6: null, systematic mutation set PMID:26267134
- DOC1: null, systematic mutation set PMID:26267134
- DIS3: null, heterozygous diploid, systematic mutation set PMID:14718172
- TOF1: null, systematic mutation set PMID:26267134
- MRPL33: null, systematic mutation set PMID:26267134
- CBC2: null, systematic mutation set PMID:26267134
- RRP15: null, heterozygous diploid, systematic mutation set PMID:14718172; null, heterozygous diploid, systematic mutation set PMID:24360837
- YNL276C: null, systematic mutation set PMID:26267134
- SGS1: null, heterozygous diploid, systematic mutation set PMID:14718172
- COX10: null, systematic mutation set PMID:26267134
- YGL072C: null, systematic mutation set PMID:26267134
- ERG3: null, systematic mutation set PMID:26267134
- ERG4 (delta(24(24(1)))-sterol reductase): null, systematic mutation set PMID:26267134
- NHX1: null, systematic mutation set PMID:26267134
- YIL092W: null, systematic mutation set PMID:26267134
- PEX8: null, heterozygous diploid, systematic mutation set PMID:14718172
- YGL214W: null, systematic mutation set PMID:26267134
- YMR075C-A (uncharacterized protein): null, systematic mutation set PMID:26267134
- YOR331C: null, systematic mutation set PMID:26267134
- MBF1: null, systematic mutation set PMID:26267134
- CDC26 (anaphase promoting complex subunit CDC26): null, systematic mutation set PMID:26267134
- ARO7: null, systematic mutation set PMID:26267134
- PEF1: null, systematic mutation set PMID:26267134
- SCW10: null, systematic mutation set PMID:26267134
- MET7: null, systematic mutation set PMID:26267134
- PRO2: null, systematic mutation set PMID:26267134
- EMA17 (Ema17p): null, systematic mutation set PMID:26267134
- RPL43B: null, systematic mutation set PMID:26267134
- MEF1: null, heterozygous diploid, systematic mutation set PMID:14718172
- VPS63 (Vps63p): null, systematic mutation set PMID:26267134
- ATP17: null, systematic mutation set PMID:26267134
- MAK21: null, heterozygous diploid, systematic mutation set PMID:14718172; null, heterozygous diploid, systematic mutation set PMID:24360837
- GTO3: null, systematic mutation set PMID:26267134
- PFA5: null, systematic mutation set PMID:26267134
- SLM6: null, systematic mutation set PMID:26267134
- MRPL51: null, systematic mutation set PMID:26267134
- YJL163C: null, systematic mutation set PMID:26267134
- PET20: null, heterozygous diploid, systematic mutation set PMID:14718172
- RAD6: null, systematic mutation set PMID:26267134
- PEX29: null, systematic mutation set PMID:26267134
- SAC7: null, heterozygous diploid, systematic mutation set PMID:14718172
- OYE3: null, heterozygous diploid, systematic mutation set PMID:14718172
- NBP2: null, systematic mutation set PMID:26267134
- DFR1: null, heterozygous diploid, systematic mutation set PMID:14718172
- ATO3: null, systematic mutation set PMID:26267134
- MTC3: null, systematic mutation set PMID:26267134
- BUB3: null, systematic mutation set PMID:26267134
- PDR17: null, systematic mutation set PMID:26267134
- PHO5: null, systematic mutation set PMID:26267134
- PRM6: null, systematic mutation set PMID:26267134
- YMR306C-A: null, systematic mutation set PMID:26267134
- HER2: null, systematic mutation set PMID:26267134
- OPI9 (Dubious open reading frame; unlikely to encode a functional protein, based on available experimental and comparative sequence data; partially overlaps the verified ORF VRP1/YLR337C): null, systematic mutation set PMID:26267134
- YML009C-A: null, systematic mutation set PMID:26267134
- SWC3: null, systematic mutation set PMID:26267134
- YDR455C: null, systematic mutation set PMID:26267134
- BNA6: null, heterozygous diploid, systematic mutation set PMID:14718172
- YBR242W: null, heterozygous diploid, systematic mutation set PMID:14718172
- PUS1: null, systematic mutation set PMID:26267134
- YLR236C: null, systematic mutation set PMID:26267134
- BIM1: null, systematic mutation set PMID:26267134
- TOM1: null, systematic mutation set PMID:26267134
- SPT8: null, systematic mutation set PMID:26267134
- NIF3: null, systematic mutation set PMID:26267134
- FPS1: null, systematic mutation set PMID:26267134
- STD1: null, heterozygous diploid, systematic mutation set PMID:14718172
- MSF1: null, systematic mutation set PMID:26267134
- PRS5: null, systematic mutation set PMID:26267134
- YNL296W: null, systematic mutation set PMID:26267134
- TMT1: null, systematic mutation set PMID:26267134
- FTH1: null, heterozygous diploid, systematic mutation set PMID:14718172
- YAR030C: null, systematic mutation set PMID:26267134
- MPA43: null, systematic mutation set PMID:26267134
- BCH2: null, systematic mutation set PMID:26267134
- OPI1: null, systematic mutation set PMID:26267134
- NKP1: null, heterozygous diploid, systematic mutation set PMID:14718172
- PWP1: null, heterozygous diploid, systematic mutation set PMID:14718172
- RIM9: null, systematic mutation set PMID:26267134
- WSC2: null, systematic mutation set PMID:26267134
- MIC26: null, systematic mutation set PMID:26267134
- MRPL40: null, heterozygous diploid, systematic mutation set PMID:14718172
- YIL102C: null, systematic mutation set PMID:26267134
- RPL34B: null, systematic mutation set PMID:26267134
- FCY1: null, classical genetics PMID:9000374; unspecified, classical genetics PMID:9000374
- ARG8 (acetylornithine transaminase): null, systematic mutation set PMID:26267134
- MRX6: null, systematic mutation set PMID:26267134
- VNX1: null, systematic mutation set PMID:26267134
- EAF5: null, heterozygous diploid, systematic mutation set PMID:14718172
- MDM36 (Mdm36p): null, systematic mutation set PMID:26267134
- HMI1 (ATP-dependent 3'-5' DNA helicase): null, systematic mutation set PMID:26267134
- SKI6: null, heterozygous diploid, systematic mutation set PMID:14718172
- RRF1: null, systematic mutation set PMID:26267134
- TDH3: null, systematic mutation set PMID:26267134
- MAK5: null, heterozygous diploid, systematic mutation set PMID:24360837
- DSK2: null, systematic mutation set PMID:26267134
- PEX32: null, systematic mutation set PMID:26267134
- AEP2: null, systematic mutation set PMID:26267134

Phenotype: resistance to chemicals: decreased (flucytosine)
Parent terms: is a resistance to chemicals: decreased
